Organism: Homo sapiens
Source: Harmonizome dataset GO Biological Process Annotations 2023
Set type: biological process
Association: gene-biological process associations from curated gene annotations
Measurement: association by literature curation

Genes (9):
- TPPP (tubulin polymerization promoting protein)
- CLASP1 (cytoplasmic linker associated protein 1)
- EZR (ezrin)
- KPNB1 (karyopherin subunit beta 1)
- DLG1 (discs large MAGUK scaffold protein 1)
- LIMK2 (LIM domain kinase 2)
- CPAP (centrosome assembly and centriole elongation protein)
- RAB11A (RAB11A, member RAS oncogene family)
- NUMA1 (nuclear mitotic apparatus protein 1)

Set: astral microtubule organization
A process that is carried out at the cellular level which results in the assembly, arrangement of constituent parts, or disassembly of astral microtubules, any of the spindle microtubules that radiate in all directions from the spindle poles. (Gene Ontology, GO_0030953)
Link: http://amigo.geneontology.org/amigo/term/GO_0030953
